Disease: Ependymomas
Species: Homo sapiens
Database: Rat Genome Database disease ontology annotations
Description: Glioma derived from EPENDYMOGLIAL CELLS that tend to present as malignant intracranial tumors in children and as benign intraspinal neoplasms in adults. It may arise from any level of the ventricular system or central canal of the spinal cord. Intracranial ependymomas most frequently originate in the FOURTH VENTRICLE and histologically are densely cellular tumors which may contain ependymal tubules and perivascular pseudorosettes. Spinal ependymomas are usually benign papillary or myxopapillary tumors. (From DeVita et al., Principles and Practice of Oncology, 5th ed, p2018; Escourolle et al., Manual of Basic Neuropathology, 2nd ed, pp28-9)
Identifier: DOID:9005834
Synonyms: ependymal neoplasm; ependymal tumor; ependymoma
Parent terms: is a high grade glioma
Child terms with annotated genes: subependymal glioma (2); benign ependymoma (2); high grade ependymoma (10)
Evidence codes: EXP inferred from experiment; IAGP association of genotype and phenotype; IEP expression pattern

Genes annotated directly (13):
- H3C11 (H3 clustered histone 11): IAGP from ClinVar PMID:23539183
- GDNF (glial cell derived neurotrophic factor): EXP from CTD PMID:19138852
- RTBDN (retbindin): EXP from CTD PMID:26075792
- ZNF668 (zinc finger protein 668): EXP from CTD PMID:26075792
- ASXL1 (ASXL transcriptional regulator 1): IAGP from ClinVar PMID:20880116
- RAB3A (RAB3A, member RAS oncogene family): EXP from CTD PMID:26075792
- BCL7C (BAF chromatin remodeling complex subunit BCL7C): EXP from CTD PMID:26075792
- ACVR1 (activin A receptor type 1): IAGP from ClinVar PMID:19085907
- EPHB2 (EPH receptor B2): EXP from CTD PMID:26075792
- H3C4 (H3 clustered histone 4): IAGP from ClinVar PMID:27993330
- RET (ret proto-oncogene): IAGP from ClinVar PMID:25741868
- IGF2 (insulin like growth factor 2): IEP PMID:18478565
- SHC3 (SHC adaptor protein 3): IAGP PMID:19748727

Genes annotated directly: IAGP from ClinVar (33):
- NET1 (neuroepithelial cell transforming 1)
- TASOR (transcription activation suppressor)
- TRAF3 (TNF receptor associated factor 3)
- KREMEN2 (kringle containing transmembrane protein 2)
- SYNE1 (spectrin repeat containing nuclear envelope protein 1)
- HDAC3 (histone deacetylase 3)
- OTUD5 (OTU deubiquitinase 5)
- DEPDC5 (DEP domain containing 5, GATOR1 subcomplex subunit)
- PATZ1 (POZ/BTB and AT hook containing zinc finger 1)
- KLHL21 (kelch like family member 21)
- SLC39A11 (solute carrier family 39 member 11)
- MEN1 (menin 1)
- SETD9 (SET domain containing 9)
- CACNG2 (calcium voltage-gated channel auxiliary subunit gamma 2)
- GON4L (gon-4 like)
- MT-ND4 (mitochondrially encoded NADH dehydrogenase 4)
- BANP (BTG3 associated nuclear protein)
- LATS1 (large tumor suppressor kinase 1)
- TRPM1 (transient receptor potential cation channel subfamily M member 1)
- ADGRA2 (adhesion G protein-coupled receptor A2)
- LETM1 (leucine zipper and EF-hand containing transmembrane protein 1)
- NF2 (NF2, moesin-ezrin-radixin like (MERLIN) tumor suppressor)
- GLB1 (galactosidase beta 1)
- POU3F4 (POU class 3 homeobox 4)
- MAP4K3 (mitogen-activated protein kinase kinase kinase kinase 3)
- SPRY3 (sprouty RTK signaling antagonist 3)
- SH3TC2 (SH3 domain and tetratricopeptide repeats 2)
- TXNRD2 (thioredoxin reductase 2)
- VBP1 (VHL binding protein 1)
- KAT6B (lysine acetyltransferase 6B)
- HSD3B2 (hydroxy-delta-5-steroid dehydrogenase, 3 beta- and steroid delta-isomerase 2)
- ARHGAP32 (Rho GTPase activating protein 32)
- SUV39H1 (SUV39H1 histone lysine methyltransferase)

Further genes annotated to more specific terms (10):
- EZHIP (EZH inhibitory protein)
- RUNX1 (RUNX family transcription factor 1)
- CHD6 (chromodomain helicase DNA binding protein 6)
- BCOR (BCL6 corepressor)
- KMT2C (lysine methyltransferase 2C)
- TSC2 (TSC complex subunit 2)
- SMC1A (structural maintenance of chromosomes 1A)
- U2AF1 (U2 small nuclear RNA auxiliary factor 1)
- CACNA1A (calcium voltage-gated channel subunit alpha1 A)
- KMT2D (lysine methyltransferase 2D)
